Organism: Homo sapiens
Source: ChEA3 tissue library, colon
Content: genes co-expressed with the factor in samples of this tissue

Co-expressed genes (300):
NKX2-8, SHISA8, RP11-690I21.1, KCNH3, GABRD, DNAAF3, LHX2, KHSRPP1, NPW, IRX4, RP1-85D24.1, RTN4RL2, GTSF1, FBXL16, PTH2, GPAT2, ISYNA1, SLC22A31, B4GALNT1, RAC3, CSAG3, TP73, OTX1, PRRT4, ELFN2,
CILP2, CST6, BOP1, GSTM3P1, ICAM5, RECQL4, MAGEB2, ARHGEF19, LARGE2, CPNE7, CTU2, WNT3A, CDT1, MAGEA2, TNNT1, NXPH4, RASGEF1A, SLC10A4, KLHL17, M1AP, KHDC1L, LMX1B, CSAG2, KREMEN2, TAF9P3,
ARL14EPL, IL12A, NKX6-1, KCNQ2, ANKRD19P, HS3ST1, AMH, CTB-60B18.23, CHD5, GRIN2D, CRLF1, DKK1, UBE2S, TMEM151A, MAGEA3, HGS, MSLNL, TNNI3, TK1, NTSR1, RTBDN, DMKN, CCDC137, HOXC9, KCNK13,
TMEM59L, SPDYC, PLAC8L1, DIRAS1, HBE1, VARS1, RRP9, SPINDOC, PKMYT1, NMU, HAS3, PUF60, PNPLA5, RP5-882O7.1, AP3S1, AC026954.6, CGB7, SYT3, RP11-114H23.3, MEIOSIN, RBMXL2, PKN3, KLC2, RPRML, RP11-265B8.5,
SYTL3, LRFN1, PAX2, HIGD1AP4, NOC2L, PYCR1, GABRQ, LMTK3, SLC25A22, TRIM28, PRAME, FBXO41, UBE2O, ZIC2, FOXC1, TONSL, NUP85, GPS1, FOSL1, PRMT5, PPRC1, RP11-411B10.5, NACC1, NUP188, POLRMT,
POMGNT2, XAB2, HMGN1P30, NME1, PLK1, UTP4, CSF2RBP1, CDC20, RP11-255E6.5, GUCY2EP, PPP1R1C, ESPL1, KRTAP2-2, TMEM221, STMN3, GAL, POLR3G, AKAP12, SLC16A8, C2CD4C, UCN, PABIR2, ADGRL1, ABHD10, ACTR5,
GCSH, PAK6, KIF18B, TLX3, FAAHP1, SH2D5, ATAD3A, HMGA1, FOXD4L4, PWP2, TUBG1, RP11-11A9.1, KRT10-AS1, ALYREF, TNFRSF18, SLC16A3, ZNF503, FOXD4, SNAPC4, EMC8, SLC4A11, FASN, DHX30, NPM3, ZNF579,
TGFBR3L, FANCA, CPLX1, STIP1, LAPTM4B, HES4, GTPBP3, CFAP77, PLEKHN1, DBNDD1, PDP1, WNT16, CTC-325H20.7, NEIL2, EEF1A2, GBX1, NT5C3B, CTB-60B18.22, NALF2, MAD2L2, CTXN1, KRTAP2-4, TMEM201, ARHGAP39, CYP4F22,
MEN1, USP10, MRPL38, CYP24A1, BCL2L12, BYSL, KHSRP, ACD, FAM241B, NPM2, ONECUT3, THOP1, HAGHL, KPNA2, EXOSC4, DYNLRB2, GCAT, TYMS, NOB1, GTF2H4, CFAP46, RP13-582O9.6, RUVBL2, UNC13A, ANKRD63,
TMEM161A, FNDC11, NAT14, TUBB4A, TWNK, ALOX12B, SLC4A3, NCAPGP1, HCN4, GAMT, CCDC124, NLRP2, CCNF, PRMT1, LMNB2, KISS1R, PDCD11, FSCN1, RNF208, CDH22, IGF2BP3, NKX1-2, PES1, INPP5E, CDR2L,
MAPK12, RP11-252A24.8, GSTT2, PDF, SGTA, GUCA1B, TROAP, WNT10B, SLC6A17, PHLDA2, RNPS1, ASIC1, HSP90AB1, KLK8, AC132008.1, CBX1, TEDC2, SHOX2, RP11-778J16.2, KRTAP2-5P, MAGEB17, CDCA5, NELFA, FRMD5, MCIDAS,
CCT3, KIFC1, RBP7, SLC27A6, SLC35F3, AOC2, CHPF, MCM5, FOXK2, CGB2, FAM131C, FSD1, NTF4, H2AX, SRRM3, EXOSC9, NAT9, LINGO1, FAM171A2, NSUN5, PERM1, DMRT1, CBX2, RP11-431K24.2, TBL3

Transcription factor: PITX3 (paired like homeodomain 3)
